Relations of Homo sapiens OR6B3 in curated interaction databases, through Pathway Commons

OR6B3 interacts with APP (BioGRID) [PMID 21244100]; FBXL13 (BioGRID) [PMID 29348145]; SRPK1 (IntAct/BioGRID) [PMID 23602568].